Disease: nasal cavity cancer
Species: Mus musculus
Database: Alliance of Genome Resources disease annotations
Description: A respiratory system cancer that is located in the nasal cavity.
Identifier: DOID:10811
Synonyms: malignant neoplasm of nasal cavities; malignant tumor of the nasal cavity
Parent terms: is a respiratory system cancer; is a nasal cavity disease; is a Sinonasal Neoplasms
Child terms with annotated genes: nasal type extranodal NK/T-cell lymphoma (7); nasal cavity carcinoma (2)
Evidence codes: IEA electronic annotation

Associated genes (2):
- Sox2 (SRY (sex determining region Y)-box 2): implicated via orthology, IEA based on SOX2 (Hsa)
- Trp53 (transformation related protein 53): implicated via orthology, IEA based on TP53 (Hsa)

Further genes annotated to more specific terms (9):
- Abcb1a (ATP-binding cassette, sub-family B member 1A)
- Abcb1b (ATP-binding cassette, sub-family B member 1B)
- Cd274 (CD274 antigen)
- Clu (clusterin)
- Fas (Fas cell surface death receptor)
- Gpx3 (glutathione peroxidase 3)
- Prdm1 (PR domain containing 1, with ZNF domain)
- Smarcb1 (SWI/SNF related BAF chromatin remodeling complex subunit B1)
- Stat3 (signal transducer and activator of transcription 3)
